Phenotype: sensitive to BE49385A
Species: Schizosaccharomyces pombe
Database: PomBase single-locus phenotype annotations
Description: A phenotype observed in the vegetative growth phase of the life cycle in which cells show increased sensitivity to BE49385A (a GPI synthesis inhibitor, also called YW3548). Cells stop growing (and may die) at a concentration of BE49385A that allows wild type cells to grow.
Identifier: FYPO:0004560
Synonyms: hypersensitive to BE49385A; sensitive to BE49385A during vegetative growth; sensitive to YW3548
Parent terms: is a increased sensitivity to chemical during vegetative growth

Genes whose perturbation gives this phenotype (2):
- its8 (pig-N family GPI synthesis protein): its8-1 (amino_acid_mutation, Not assayed or wild type, cell growth assay) PMID:11297516
- ppb1 (calcium-dependent serine/threonine protein phosphatase calcineurin catalytic subunit Ppb1): ppb1delta (deletion, cell growth assay) PMID:11297516
